Organism: Xenopus tropicalis
Source: Gene Ontology annotations
Aspect: molecular function
Evidence codes: IBA biological aspect of ancestor; IEA electronic annotation

Genes annotated directly (1):
- tlcd3b (TLC domain containing 3B): enables, IBA

Genes annotated directly: enables, IEA; IBA (6):
cers1, cers2, cers3, cers4, cers5, cers6

GO term: sphingosine N-acyltransferase activity
Catalysis of the reaction: acyl-CoA + sphingosine = CoA + N-acylsphingosine.
Identifier: GO:0050291
Synonyms: ceramide synthase activity; dihydroceramide synthase activity
Parent terms: is a acyltransferase activity, transferring groups other than amino-acyl groups
